mitochondrial ribosomal large subunit rRNA binding
Sus scrofa, Gene Ontology annotations

Binding to a mitochondrial large ribosomal subunit RNA (LSU rRNA).

Identifier: GO:1990400
Synonyms: mitochondrial LSU rRNA binding
Parent terms: is a large ribosomal subunit rRNA binding
Aspect: molecular function
Evidence codes: IEA electronic annotation

Genes annotated directly (2):
- NSUN4 (NOP2/Sun RNA methyltransferase 4): enables, IEA
- RPUSD4 (RNA pseudouridine synthase D4): enables, IEA
